microRNA set: TMEM2
Species: Homo sapiens
Database: miEAA, NPInter mature

microRNAs (102):
hsa-miR-199a-5p, hsa-miR-3130-3p, hsa-miR-4295, hsa-miR-320e, hsa-miR-3065-3p, hsa-miR-3194-5p, hsa-miR-454-3p, hsa-miR-582-3p, hsa-miR-302d-3p, hsa-miR-570-3p, hsa-miR-7-2-3p, hsa-miR-4458, hsa-miR-3129-5p, hsa-miR-4319, hsa-miR-301a-3p, hsa-miR-17-3p, hsa-miR-513a-3p, hsa-miR-548d-3p, hsa-miR-488-3p, hsa-miR-3143, hsa-miR-938, hsa-miR-154-3p, hsa-miR-502-5p, hsa-miR-1323, hsa-miR-892c-3p,
hsa-miR-551a, hsa-miR-377-3p, hsa-miR-641, hsa-miR-196a-3p, hsa-miR-381-3p, hsa-miR-455-3p, hsa-miR-548m, hsa-miR-624-3p, hsa-miR-493-3p, hsa-miR-33a-3p, hsa-miR-33b-3p, hsa-miR-130a-3p, hsa-miR-1913, hsa-miR-519a-3p, hsa-miR-125b-5p, hsa-miR-6835-3p, hsa-miR-1226-3p, hsa-miR-519c-3p, hsa-miR-543, hsa-miR-18a-3p, hsa-miR-338-3p, hsa-miR-519b-3p, hsa-miR-130b-3p, hsa-miR-218-1-3p, hsa-miR-146a-3p,
hsa-miR-129-5p, hsa-miR-224-3p, hsa-miR-26a-2-3p, hsa-miR-629-3p, hsa-miR-4500, hsa-miR-202-3p, hsa-miR-4315, hsa-miR-19b-1-5p, hsa-miR-187-3p, hsa-miR-19a-3p, hsa-miR-26b-3p, hsa-miR-3161, hsa-miR-144-3p, hsa-miR-335-3p, hsa-miR-127-3p, hsa-miR-708-3p, hsa-miR-301b-3p, hsa-miR-573, hsa-miR-302c-3p, hsa-miR-3666, hsa-miR-2276-3p, hsa-miR-548c-3p, hsa-miR-200a-5p, hsa-miR-125a-3p, hsa-miR-379-3p,
hsa-miR-196b-3p, hsa-miR-136-3p, hsa-miR-98-5p, hsa-miR-18b-3p, hsa-miR-199b-5p, hsa-miR-382-5p, hsa-miR-141-3p, hsa-miR-551b-3p, hsa-miR-4735-3p, hsa-miR-486-3p, hsa-miR-302b-3p, hsa-miR-617, hsa-miR-2113, hsa-miR-155-3p, hsa-miR-224-5p, hsa-miR-129-2-3p, hsa-miR-300, hsa-miR-548o-3p, hsa-miR-138-1-3p, hsa-miR-1297, hsa-miR-429, hsa-miR-501-3p, hsa-miR-449b-3p, hsa-miR-331-3p, hsa-miR-4465,
hsa-miR-186-3p, hsa-miR-7-1-3p
